Organism: Homo sapiens
Source: Gene Ontology annotations
Aspect: biological process
Evidence codes: IEA electronic annotation; IMP mutant phenotype; ISS sequence or structural similarity

Genes annotated directly (2):
- BNC1 (basonuclin zinc finger protein 1): involved in, IMP PMID:30010909
- SIRT2 (sirtuin 2): involved in, ISS; IEA

GO term: positive regulation of oocyte maturation
Any process that activates or increases the frequency, rate or extent of oocyte maturation.
Identifier: GO:1900195
Synonyms: up regulation of oocyte maturation; up-regulation of oocyte maturation; upregulation of oocyte maturation
Parent terms: is a regulation of oocyte maturation; is a positive regulation of cell maturation; is a positive regulation of reproductive process
Regulates: positively regulates oocyte maturation
